resistance to chemicals: decreased (cinnamic acid)
Saccharomyces cerevisiae S288C, Saccharomyces Genome Database phenotype annotations

Parent terms: is a resistance to chemicals: decreased

Genes whose perturbation gives this phenotype (2):
- PAD1 (phenylacrylic acid decarboxylase PAD1): null, classical genetics PMID:8181743; unspecified, classical genetics PMID:8181743
- SOD2 (superoxide dismutase SOD2): null, systematic mutation set PMID:23605494
